Canine adenovirus 1 strain CLL: curated Gene Ontology annotations
Source: UniProt-GOA
Evidence codes: ISS sequence or structural similarity

ubiquitin-like ligase-substrate adaptor activity (molecular function, GO:1990756)
- Q65943 (E1B 55 kDa protein): enables, ISS

host cell cytoplasm (cellular component, GO:0030430)
- Q65962 (Early E4 31 kDa protein): located in, ISS
- Q65943: located in, ISS; is active in, ISS

host cell nucleus (cellular component, GO:0042025)
- Q65962: located in, ISS
- Q65943: located in, ISS
- POL (DNA polymerase): located in, ISS
- Q65941 (Early E1A protein): located in, ISS
- L1 (Pre-hexon-linking protein IIIa): located in, ISS

symbiont-mediated perturbation of host ubiquitin-like protein modification (biological process, GO:0039648)
- Q65943: involved in, ISS

viral translational shunt (biological process, GO:0039704)
- L4 (Shutoff protein): involved in, ISS
